microRNA set: RND2
Species: Homo sapiens
Database: miEAA, miRTarBase mature

microRNAs (29):
- hsa-miR-5691
- hsa-miR-924
- hsa-miR-1915-3p
- hsa-miR-1270
- hsa-miR-888-3p
- hsa-miR-6790-3p
- hsa-miR-6778-3p
- hsa-miR-4485-5p
- hsa-miR-2276-3p
- hsa-miR-6805-3p
- hsa-miR-6802-3p
- hsa-miR-139-3p
- hsa-miR-4531
- hsa-miR-7850-5p
- hsa-miR-4496
- hsa-miR-431-5p
- hsa-miR-4726-3p
- hsa-miR-606
- hsa-miR-129-5p
- hsa-miR-15b-3p
- hsa-miR-6764-5p
- hsa-miR-6840-3p
- hsa-miR-6821-3p
- hsa-miR-5007-5p
- hsa-miR-620
- hsa-miR-1281
- hsa-miR-26a-5p
- hsa-miR-4524a-3p
- hsa-miR-4797-5p
